Organism: Homo sapiens
Source: Human Reference Atlas ASCT+B tables
Organ: pancreas

Gene markers (8):
Chromogranin A, Insulin, MAFA, NKX6-1, NTPDase3, PDX1, Synaptophysin, UCHL1

Protein markers (1):
Insulin

Cell type: Beta cell, pancreas
Located in: Islet of Langerhans
